GO term: renal protein absorption
Species: Drosophila melanogaster
Database: Gene Ontology annotations
Description: A renal system process in which proteins are taken up from the collecting ducts, glomerulus and proximal and distal loops of the nephron. In non-mammalian species, absorption may occur in related structures (e.g. protein absorption is observed in nephrocytes in Drosophila, see PMID:23264686).
Identifier: GO:0097017
Parent terms: is a renal absorption
Aspect: biological process
Evidence codes: IBA biological aspect of ancestor; IMP mutant phenotype

Genes annotated directly (3):
- Amnionless (amnionless): involved in, IMP PMID:23264686; IMP PMID:34738617; IBA
- Cubn2 (Cubilin 2): involved in, IMP PMID:34738617
- Cubn (Cubilin): involved in, IMP PMID:23264686; IMP PMID:34738617
